# lytic vacuole (GO:0000323)

Organism: Homo sapiens
Source: miEAA, GO Annotations indirect mature

microRNAs (13):
hsa-miR-130b-3p hsa-miR-183-5p hsa-miR-192-5p hsa-miR-203a-3p hsa-miR-203a-5p hsa-miR-205-5p hsa-miR-215-5p hsa-miR-301a-3p hsa-miR-32-5p hsa-miR-33a-5p hsa-miR-615-3p hsa-miR-92a-3p hsa-miR-92b-3p
